# Spleen Male 40-49

Organism: Homo sapiens
Source: Enrichr library GTEx Tissues V8 2023
Set type: genes expressed above or below average in a tissue or tissue sample
Resource: https://gtexportal.org/home/

Up-regulated or higher (100):
- EMID1 (EMI domain containing 1)
- C1QB (complement C1q B chain)
- RENBP (renin binding protein)
- CD33 (CD33 molecule)
- CARD9 (caspase recruitment domain family member 9)
- GIMAP1 (GTPase, IMAP family member 1)
- SIGLEC12 (sialic acid binding Ig like lectin 12)
- LRTM1 (leucine rich repeat transmembrane protein 1)
- BANK1 (B cell scaffold protein with ankyrin repeats 1)
- CCR5 (C-C motif chemokine receptor 5)
- PSTPIP2 (proline-serine-threonine phosphatase interacting protein 2)
- IRF8 (interferon regulatory factor 8)
- VCAM1 (vascular cell adhesion molecule 1)
- LILRA4 (leukocyte immunoglobulin like receptor A4)
- NOS3 (nitric oxide synthase 3)
- NR5A1 (nuclear receptor subfamily 5 group A member 1)
- P2RY6 (pyrimidinergic receptor P2Y6)
- UNC93B1 (unc-93B1 regulator of TLR signaling)
- AIF1 (allograft inflammatory factor 1)
- CETP (cholesteryl ester transfer protein)
- GDPD5 (glycerophosphodiester phosphodiesterase domain containing 5)
- GRAP (GRB2 related adaptor protein)
- CSF1R (colony stimulating factor 1 receptor)
- MPEG1 (macrophage expressed 1)
- TNFRSF13C (TNF receptor superfamily member 13C)
- CD180 (CD180 molecule)
- CCL24 (C-C motif chemokine ligand 24)
- CXCR5 (C-X-C motif chemokine receptor 5)
- LILRB5 (leukocyte immunoglobulin like receptor B5)
- CD163L1 (CD163 molecule like 1)
- MFNG (MFNG O-fucosylpeptide 3-beta-N-acetylglucosaminyltransferase)
- PARP15 (poly(ADP-ribose) polymerase family member 15)
- CXCL13 (C-X-C motif chemokine ligand 13)
- CD19 (CD19 molecule)
- CD79B (CD79b molecule)
- EXOC3L1 (exocyst complex component 3 like 1)
- STAB1 (stabilin 1)
- CD5L (CD5 molecule like)
- FGD2 (FYVE, RhoGEF and PH domain containing 2)
- HYAL1 (hyaluronidase 1)
- TTC24 (tetratricopeptide repeat domain 24)
- CERKL (CERK like autophagy regulator)
- EPHA8 (EPH receptor A8)
- PLCB2 (phospholipase C beta 2)
- FCMR (Fc mu receptor)
- FCRL1 (Fc receptor like 1)
- TMC8 (transmembrane channel like 8)
- FHOD1 (formin homology 2 domain containing 1)
- P3H2 (prolyl 3-hydroxylase 2)
- LTB (lymphotoxin beta)
- TMEM26 (transmembrane protein 26)
- TLX1 (T cell leukemia homeobox 1)
- IL24 (interleukin 24)
- ITGAD (integrin subunit alpha D)
- CNR2 (cannabinoid receptor 2)
- CRIPTO (cripto, EGF-CFC family member)
- PDE6G (phosphodiesterase 6G)
- NOX5 (NADPH oxidase 5)
- FLI1 (Fli-1 proto-oncogene, ETS transcription factor)
- SPIC (Spi-C transcription factor)
- NLRC3 (NLR family CARD domain containing 3)
- BLK (BLK proto-oncogene, Src family tyrosine kinase)
- CD72 (CD72 molecule)
- PARVG (parvin gamma)
- CD1D (CD1d molecule)
- SCN11A (sodium voltage-gated channel alpha subunit 11)
- HYAL2 (hyaluronidase 2)
- KAZALD1 (Kazal type serine peptidase inhibitor domain 1)
- GSDMD (gasdermin D)
- ACKR5 (atypical chemokine receptor 5)
- MS4A7 (membrane spanning 4-domains A7)
- FCRL3 (Fc receptor like 3)
- CD8A (CD8 subunit alpha)
- HLA-DOB (major histocompatibility complex, class II, DO beta)
- GAB3 (GRB2 associated binding protein 3)
- PPM1N (protein phosphatase, Mg2+/Mn2+ dependent 1N (putative))
- DLL1 (delta like canonical Notch ligand 1)
- CXCR6 (C-X-C motif chemokine receptor 6)
- LILRB1 (leukocyte immunoglobulin like receptor B1)
- CD22 (CD22 molecule)
- CCM2L (CCM2 like scaffold protein)
- ARHGAP4 (Rho GTPase activating protein 4)
- S100Z (S100 calcium binding protein Z)
- TRAPPC3L (trafficking protein particle complex subunit 3L)
- CXCL6 (C-X-C motif chemokine ligand 6)
- CR2 (complement C3d receptor 2)
- NPY1R (neuropeptide Y receptor Y1)
- STAB2 (stabilin 2)
- FCRL2 (Fc receptor like 2)
- OR5AK2 (olfactory receptor family 5 subfamily AK member 2)
- GDPD2 (glycerophosphodiester phosphodiesterase domain containing 2)
- P2RX5 (purinergic receptor P2X 5)
- C1QA (complement C1q A chain)
- CABP4 (calcium binding protein 4)
- CD4 (CD4 molecule)
- HMOX1 (heme oxygenase 1)
- CD1C (CD1c molecule)
- IL10RA (interleukin 10 receptor subunit alpha)
- C1QC (complement C1q C chain)
- ABI3 (ABI family member 3)
